GO term: dynein light chain binding
Species: Danio rerio
Database: Gene Ontology annotations
Description: Binding to a light chain of the dynein complex.
Identifier: GO:0045503
Parent terms: is a protein binding
Aspect: molecular function
Evidence codes: IBA biological aspect of ancestor; IEA electronic annotation

Genes annotated directly (1):
- dync2i1 (dynein 2 intermediate chain 1): enables, IEA

Genes annotated directly: enables, IBA (4):
dync1i2a, dync1i2b, dnai4, dnai2b
